# Transporters

Organism: Homo sapiens
Source: Human Protein Atlas

Genes (2138):
FGF23 F2RL1 KCNN2 TSPAN9 SLC12A7 PAQR8 NCLN RICTOR GLE1 ADGRL3 SCN2A SLC38A12 C5AR1 SLC25A47 DAD1 PLSCR1 TLR1 CLN6 VTN ITGA11 SLC35G6 AMFR SLC9A2 SPESP1-NOX5 PLP1
ADAM12 ATG2A NPIPA1 MFSD8 LPAR4 EXOC4 SLC6A14 GRIN1 PDGFRB ASIC5 CLTA SLC25A52 SLC34A1 SNX1 LNPK ZDHHC17 ABCE1 CATSPER4 SLURP1 ABCB9 SLC10A3 VCP FXYD4 SLC4A2 LHFPL4
CASC3 PTGER1 ORAI1 ANXA6 IFNAR1 ADGRB3 CRYAB SLC2A1 OR51E2 NOX3 NUP88 NRXN1 ANO2 SLC25A30 LETM1 COX7A1 SLC25A33 TMEM208 SEC61A1 SLC35A1 GABRA2 EXOC8 SRRM1 SLC45A1 XPO5
OCLN CXCR4 IL10RA DLG4 CHRNB2 PRR7 PGAP6 TTYH3 TOM1 CEPT1 CATSPERE TMEM26 TSPAN7 AVPR2 AKAP5 TMC6 CHRNG SEC62 SLC25A36 HMGCR XKR8 ABCB8 CYBB SLC16A2 MARVELD2
NUP205 TMEM187 IPO4 FLNA ABCA9 TJP3 CHRNA10 CYBA VN1R1 DNM2 SPPL2A ABCA3 IPO9 ATP7B SNAP25 SIAH1 ABCA6 PTCH1 TMEM106B TRPV6 TMEM204 CMTM5 TM9SF2 SLC38A1 LRP2
TRPM4 SMIM2 SERINC3 STOM IPO11 LRRC8D HIP1 NKAIN3 PIEZO1 RHBG SLC25A40 FXYD7 HTR3D SORL1 COX7B2 ERVW-1 TM4SF19 UBE2I SLC4A8 TMEM134 C1QBP KCNMB3 SLC16A8 ATG7 NPTX1
SLC25A20 SLC30A2 SLCO1A2 ATP6V0A4 CLCA1 APAF1 ATG16L1 GUCY2D SLC27A2 STX6 TMEM47 CMTM4 ATP5F1D TMEM64 SLC4A5 LPAR2 NPAP1 BCAP31 ANXA1 SEC13 VAMP1 SLC6A12 CD9 VEZT TAP1
OPA1 TMEM63C KLRK1 CHRND CALB2 MAP3K12 COCH PRNP SLC25A39 AP1G1 NXF1 TYR SLC17A1 ROMO1 SLC22A23 TMEM132E ERBB3 SLC39A2 MICU2 DLG1 CAV3 NRP2 MIGA1 SLC60A2 TRPC1
AP1S1 GET3 GSG1 C6 SLC35D3 KCNJ12 SLC25A11 PEX12 HTR1A SLC36A4 CACNA2D1 NKAIN4 SLC46A3 KCNT1 NUP155 SLC7A7 TMEM242 SLC30A4 OTOP1 SLC26A7 SLC6A18 SLC60A1 ATP2A2 GRIN2C SLC39A1
PTAFR SLC35E4 VPS35L SLC71A2 ATP5PB CLCN7 ADGRG2 CALR BCL2L2-PABPN1 CLTC SLC28A1 TMEM245 GGA1 RAMP2 COX6A2 SFRP1 EMC10 AP4E1 NPPC RANBP2 CDC37 NOX1 AGPAT3 IRAG2 KCNA1
EMC4 MIGA2 MMGT1 SLC5A6 SLC4A9 PANX3 ITGAV SPNS1 AIG1 POM121C PPARA TMEM33 ABCA7 TMEM50B SLC10A4 TEX14 SLC38A8 SLC25A21 TTYH1 LRRC55 CACNA2D3 YKT6 KLRC4 ABCB4 FGFRL1
TMBIM1 CHRNA9 CACFD1 SLC2A14 SLC6A2 GLRA1 UPK2 NUP42 SYTL4 FASLG ATP1A1 SLC13A3 REEP1 TMEM59L SLC25A24 PITPNM1 SLC25A1 NUP107 SLC27A6 IFT81 HEPHL1 SVOPL TMEM170A SLC67A2 SLC38A2
GABRA1 ORAI3 KCNG1 ATP13A4 SLC17A4 TM4SF5 SLC25A17 ERLEC1 ANK1 TMC5 MCFD2 TMEM127 ATP6V0A1 ADAMTS4 SLC35G1 GJC1 DERL2 PEX6 IFT74 RALBP1 AP2B1 CMKLR1 SLC25A10 ADAM10 GHSR
SLC6A8 WFS1 HEPACAM WASHC2A GYPA ABCA5 MKS1 SLC17A8 MCTP2 OS9 SLC9A5 BECN1 KCNIP2 TMEM117 TRAF4 CACHD1 IFT56 NTRK2 ABCC6 TFR2 RANBP17 KCNT2 RS1 PKD1L1 REG1A
SCN11A IL4R TMBIM4 SEC61A2 MC2R TMEM67 SLC5A3 MRGPRF ATP6V1G1 SLC5A7 C8A SYTL2 ARLN FRMD7 GPER1 P2RX4 CANX ARL6IP5 SPINT2 KCNQ2 PNOC ADRB2 SLC10A7 DDX3X TSPAN18
ITGA6 APBA2 SCAMP2 SEC14L1 ABCA8 TMC1 ABCD3 MACO1 OTOP2 SLC4A10 GPR3 TMCO1 ZFYVE27 KCNS2 MUSK ERBB2 DCT ABCC2 HTR2B KCNF1 SLC39A4 ATL2 RAE1 GJD4 TMEFF1
CLDN1 TMEM255A VPS26C EMC9 SLC5A9 NIPA2 SLC12A4 PDCD1 SLC18A1 BSCL2 CELSR1 SLC12A3 CD53 KCNC3 CALHM5 CDK1 ERVFRD-1 ARRB2 GPR156 FXYD2 SLC6A1 CLRN2 TM4SF20 NUP153 SLC35B3
SLC35H1 EMC7 FGFR4 CLCA2 POPDC1 APOL1 SLC19A3 MRLN ANK3 KCNK3 SLC25A13 TMEM214 SLC11A1 SLC26A5 KCNA3 PROKR1 KLHL2 SLC17A5 CLCN1 NTSR1 SLC50A1 SLC22A8 SLC1A2 STEAP2 GPR87
NPHS1 KCNE5 CTIF GJA5 VAMP8 NPY2R AP1B1 APH1B SLC35D2 MFSD2B SLC22A1 HCN1 CLN3 SLC9D1 FITM2 AGTR1 CD247 STOML3 S100A1 TRPC3 ATP11A SYT1 ANO4 SYNDIG1 TRPM5
TAS2R46 GLRB TRAM2 KCNH3 GRAMD1C TMEM212 PGAP2 TRPV3 SLC25A14 CACNA1S SDHD PARL XK SLC10A2 SLC25A23 CACNA1F JPH1 APOO EMC6 SLC39A9 HTR4 SLC25A44 SLC30A7 CLDN19 GPR39
PKD1 AQP7 ABCD2 PJVK TMEM179B CD4 TRIM72 SLC25A19 UPK1A OSTM1 MTNR1A GABRG2 TMEM203 ABCA12 SLC51B KCNN1 SLC2A12 SLC25A41 ATP5MC2 TRPC6 MAL BRI3BP TAS2R19 SLC22A14 TRPM1
STEAP4 TMEM14A ATG2B CCND1 SEC61G GRM1 CFTR XPR1 KCNAB1 PRKN SLC35B4 ATP13A2 ERLIN2 PEX2 PTH1R DRD3 SLC18B1 SLC9B1 HTR3A PDZD8 OSBPL8 AQP12A TAPBPL LRP1 TRDN
SLC7A3 ATG5 TRIAP1 ZMPSTE24 FLNC SPNS2 KCNK15 CIB1 APP SLC7A6 SLC1A7 ADAM17 ABCG4 MTCH2 STIMATE KCNH5 PEX11A NUP35 VPS26B GRIP1 SLC27A5 UGCG SLC28A2 DEFB1 TICAM2
MRS2 XKRX ALCAM ITM2A INAFM2 GJB4 CALHM6 FAM8A1 B2M SLC6A20 TMEM14C SLC24A4 SRP14 PMP22 FKBP1A RIC3 MARVELD3 EXOC7 SLC26A9 ITPR1 NPR1 PLSCR3 LRIG1 SRP72 MB
SLC25A16 TMEM119 BRAF CHRNA4 SLC10A6 CHRNA7 OST4 TSPAN14 APOA2 SLC38A7 NECAB1 KCNJ8 KCNK9 SLC10A5 ATP6V1E1 CLEC12A FZD1 KCNJ16 CCNB2 CLDN5 CATSPER3 MS4A10 KPNB1 CALHM1 SLC44A3
SLC12A1 TMPRSS13 SLC35F1 ADGRE5 SPINT1 LAMP1 MIA3 BCAP29 CRHR1 IZUMO1 CAMLG GPR161 NRSN2 TMED10 RXFP3 SCN5A AGER HVCN1 SORT1 NHERF1 TAS1R3 ATP2B1 GJB2 CLINT1 IFT27
MCUB CD47 EFCAB9 LTB4R GUCA1B SLC18A2 ARV1 SPRN HHAT DDOST TMED9 MFSD2A GRM2 IFITM1 YWHAZ SDHA SLC28A3 MBOAT4 ADAM28 SLC9A8 KCNJ1 COX7A2 NLGN4X ANK2 ATG16L2
DDX19A ATP2B3 ATP6V1F GSDMD PROM1 FGFR1 HPN FXYD5 HGSNAT MC4R UNC79 SLC25A22 DPP10 AGRN STRC SLCO1B1 TNPO2 SLC35F3 WDR83OS SLC6A16 NSF CLPTM1 CP STXBP1 PLN
SLC6A17 SCAMP4 SHISA7 KCNJ10 OLFM1 SV2B KPNA1 GRIK4 SEC63 SLC45A3 JPH2 ABCC4 PEX3 SLC8A3 ATP8B1 SLC39A12 SGSM3 STARD3 SLC3A1 DCP1A KCNB1 ATP1A2 CYB5R3 SRP54 SLC16A9
KCNN4 FXYD6 EVA1A HIGD2A ESYT1 SLC37A1 NUP93 MPC2 SLC6A4 GOPC SLCO1B3 SCARB2 KCNK17 CROT GPR183 ITGA5 CPNE3 COX8C BOK MARCHF2 ATG13 CYBRD1 SLC37A2 KPNA3 SLC36A1
PCNX2 ANO9 POM121 SEC61B KCNMB2 SLC18A3 GLRA2 SLC24A1 PEX1 CATSPERG ABCB11 P2RY12 SLC38A6 ACE2 SLC46A1 BPI STAC ENY2 SLC7A2 SLC2A10 TSPAN15 PRF1 CD2AP NRSN1 VAV2
SLC29A2 IZUMO2 SLC66A2 DMD CSF1R SLC7A14 CALCA CNGB3 VMA12 SLC25A48 P2RY1 SLC25A4 VAPA ATP5PO OSTC ATG4B RHBDD2 ANO5 SLC25A15 KCNS3 MFSD12 PLEKHF1 RETREG1 CKAP4 CLCN5
GPR107 TMEM63A CNR2 F3 KCNK5 TTYH2 CRYAA BAK1 BASP1 STAB1 TBC1D1 SLC5A1 TMTC3 STIM2 ADIG TM6SF2 ERLIN1 ATP11B CNGA3 SLC4A7 ATP6V1B1 HBA2 TMEM87B PSEN2 SLC2A8
SLC17A7 CXADR FXYD1 SLC9A9 CLDN7 TMEM237 MLKL SRP9 PACS2 PGRMC2 CLDN3 PGC C9orf85 SLC13A2 SLC5A8 SLC39A7 DMXL2 KCNJ2 CPT1A F2R GPR35 COX18 OPN4 TM9SF4 SLC5A4
CTNS GSDMB TRPV2 SLC1A3 TXNIP CLCA4 C2CD2L TMEM258 SLC36A3 ATP6V1H EXOC1 SLC67A1 ACKR2 ABCC5 CLDN22 COX15 SLC52A2 ADIPOR2 SLC7A4 MS4A1 SLC39A3 ZFYVE16 SLC35B2 P2RX5 CLDN23
HSP90AB1 TNFAIP2 SLIT2 LMAN1 ABCC8 LMBRD2 PIEZO2 TMEM202 MT-CO2 M6PR NR5A2 SLC30A6 SLC41A1 SLC23A1 SLC5A10 SLC15A3 SLC22A25 KCNA2 CACNG3 PDIA3 SLC48A1 PLTP HBA1 KCNK16 PTPRN2
KCNG4 SLC7A9 SLC16A6 GPBAR1 ANO1 YIPF2 ITM2B WDR35 SNCG SLC17A3 VEGFC TMEM234 ANXA5 GNB1 CNTN2 OPN1LW TMEM41A SEL1L TP53 DEFB4A NKAIN2 LAPTM4B RXFP1 TIRAP GRID1
KPNA2 SLC22A16 KL CASR OSBPL5 ADGRL2 ACOT12 ABHD17A HEY2 STX3 CXorf38 KCNJ6 ATG9B SFXN4 LMBRD1 GAP43 GABRB3 MYMK PKD1L2 TUSC3 ERBB4 ACKR1 SLC10A1 TRHR PEX14
AQP11 MVP RHCE DPP6 KCNJ4 LRRC4B DGAT1 LYPD6B PERP PACC1 SLC7A10 TMEM87A ADGRE1 VIPR1 TLR2 GET1 APBA1 SLC23A2 XKR9 TMEM145 AQP6 SLC39A13 SLC2A6 SV2C CMTM7
EGFR BDKRB2 ANXA2 ATP5MC1 TMEM39A ANXA11 KCND1 KCNK6 XPO4 SLC2A11 SLCO6A1 TRPC4 LRRTM1 SLC35A3 GPR155 KCNMA1 SIDT2 GOT2 SAP18 TNPO1 CAV1 MCM3AP OCA2 CCDC47 TMEM150B
NGB UCP2 GNGT2 SCN2B TSPAN12 ZACN TMEM65 NR1H3 CLCN2 PXMP4 MPC1 CSE1L SLC25A38 VAMP3 ATP12A SCNN1A WDR47 GRM5 TMEM163 COX8A SLC26A1 GRIA2 PDGFRL RYR2 SLC26A6
MPEG1 PROM2 ATP2B4 NPBWR2 CRAT SON C1QTNF9 SLC22A6 JPH3 SLC35A5 BACE2 SLC25A29 NOTCH1 ATP1B3 HLA-DQA1 PTGER3 ATP2C2 SLC35G4 FAIM2 KCNJ3 SLC5A11 WLS SLC29A1 KIDINS220 HAS1
ATP10D GPR18 KCNH2 FCGR3A SLC49A4 TMEM201 TMPRSS3 SLC16A3 SLC22A9 KDELR1 TMEM175 KCNE3 ATP6V1A SLC45A2 AAAS COX4I1 CACNA1D VPS29 ATG9A UNC93B1 SLC6A19 OR1E1 TMEM178A CLDN16 NPSR1
CCDC22 TLR4 ADCYAP1R1 VANGL1 VPS26A SLC9A6 HSPA5 UCP3 WASHC1 TMEM60 TUBA1A UNC93A SCNN1B TMEM18 NUP214 ATP2B2 CATSPERB SLC11A2 MCOLN3 ERN1 MICOS10 SLC38A9 MLC1 SLC2A13 NUP58
STX4 GJB1 CACNA2D2 SLC25A37 LRRC15 TMEM100 SLC23A3 STEAP3 GNLY TMEM192 TRPV1 TENM2 SLC25A2 NUP50 VPS13A SDC1 GIPR CATSPER1 NIPAL4 SCN8A LHFPL6 YWHAE WASHC3 VAMP2 CLDN8
ATP5MG HCAR1 SPTBN1 HPCA TMEM70 CLNS1A CACNB3 SORCS1 ABCB7 NDC1 TSPAN33 SNX17 RNASEK FSHR SLC35G2 TECTA KCNQ1 ADIPOR1 IGF2R SLC39A5 REG3A SLCO4C1 SLC6A5 SLC43A2 TMEM144
NUP188 TMEM97 TM6SF1 AP4B1 TMX3 IFT122 ANO10 AQP9 CYB561 XKR5 SLC16A14 RIPK3 GJB3 SLC38A11 SLC1A4 OPRK1 YIPF3 SLC9A3 CLTB SMO KCNC1 SLC35C1 SLC13A5 MMP23B CRBN
TMEM106C SLC25A45 EIF5A ATP5IF1 EFCAB3 CLCN4 TRPM7 MFSD6L AP2A2 KCNB2 CNIH3 PIGR DNAJB12 CTNND1 DEFA1B WASHC4 AQP10 RBP4 NUP98 HAMP SYVN1 CACNB2 AP2M1 ADRB1 CRB2
SLC30A5 GNAS RETNLB GLP1R XKR3 SLC12A9 TMX1 PLSCR2 TMEM184B ITGA7 OXTR GJD2 NPC2 NUP85 ATP5MC3 TMEM31 SLC2A4 NNAT HM13 DAG1 CACNA2D4 TMCC3 CD274 SLC22A3 NR1H4
TAPBP SCN4A EIF5AL1 BCS1L SCAMP1 AP4S1 S1PR1 EIF4A3 GNB2 TSPOAP1 ERO1A SHISA6 EXOC5 ABCC1 PANX2 CSTB GUCY2C TNFRSF9 IMMT MCOLN2 HEY1 RFT1 LRRC59 TPCN2 LAMP2
CALHM3 SFXN1 TMEM41B BCL2L11 BRINP1 SLN RAMP3 AMIGO1 EMC3 HTN1 TM4SF4 PEX16 SLC39A8 LETM2 P2RX3 SPARCL1 ATP11C HCN2 MX2 ZDHHC9 BEST1 PPIF EMC1 LRRC8C NCBP1
SLC22A7 GPR37 DUOX2 BNIP3 STRIT1 XPO7 SHISA9 YWHAQ GABRA3 STX17 SPNS3 IFT88 NUP43 SLC25A34 CCNB1 ATP6V0D1 MFN2 RANGAP1 CYSLTR1 SLC31A2 SLC49A3 SLC43A3 FLVCR1 SLC15A1 COX16
SLC6A9 FOLR1 TSPO2 NTSR2 SCNN1G SLC20A1 FLOT1 ATP5MF ESYT2 NCBP2 SLC43A1 SCARB1 TMEM106A CNIH1 SLC12A6 NEK6 SLCO2A1 CNNM1 STARD3NL MT-CO1 SLC39A6 SSTR3 TMPRSS11A ATP6AP2 PHB1
SLC27A4 TAS1R1 NPLOC4 ANKH PLSCR4 OCSTAMP NCAM1 SNX27 PORCN ABCD1 NPR2 TRPC5 XKR4 CMTM1 ASPH ESYT3 SLC26A4 ACBD5 ATG3 P2RX7 VAPB NOS1 UPK3A SLC25A51 FCGR3B
CDH1 SLC25A26 ATG14 NMUR1 KIF5B TAS2R38 CHRNA1 ATP5PD TMEM109 DTNA CLIC4 CACNA1H NUP54 TMEM91 SDHB STARD7 TMEM150A TMEM14B SLC4A4 NLGN3 UPK1B HYOU1 BAX TMEM139 CD63
GSDMA SCAMP3 NUP62 SLCO4A1 CD81 ADGRB2 SCN4B IPO5 PRPH2 SRD5A2 COX4I2 MT-CO3 EPHB4 CHP1 SLC6A3 SH3GLB1 NLGN2 LAPTM5 CNNM3 RET SLC6A13 NEK7 TMEM223 ATP9A SCN9A
SLC41A2 SLC52A3 SDHC TMEM126B GSDMC DNM1L SLC5A5 PRKCB SLC25A31 SLCO1C1 CACNB4 SLC25A42 DSP KCNS1 ANO6 DRD2 DUOX1 ERLN PDYN SLC6A7 KPNA4 TMEM176B SLC37A3 STX1A MARCHF1
SLC25A27 FLT4 NPC1L1 SLC16A4 ABCA10 TMED3 ABCF2 CASQ2 TMEM255B CACNA1C TMED7 SLC6A11 CPNE1 FLVCR2 GLMP AKT1 SIRPB1 TMEM168 DEFB103A PEX26 TMUB1 KPNA6 CCDC93 ARRB1 TMPRSS2
CD44 MBOAT7 PICK1 VPS35 NKAIN1 SLC1A1 SCAMP5 SLC38A5 SLC16A1 EXOC2 SLC71A1 SLC6A6 AQP2 PEX19 BCL2L2 IL1B TMIE BSG ATP6AP1 GHRHR SLC35A2 ATP6V1G3 GPR108 SLC15A2 HTR1B
KCNH1 VDAC2 OXA1L AHCYL1 SLC22A2 ADGRV1 SLC45A4 SMIM1 GPRC6A GRIN2A ADAMTS1 SIGMAR1 SLC14A1 SYNJ2BP BCL2 TMEM132A PENK CD36 STBD1 ATP5F1C PDCD6 GSDME SCTR TMEM94 GPR160
SLC8A1 KCNN3 CNNM4 CACNG6 CATSPERZ ATP13A1 CXCL16 DEFB4B KCNIP4 TMEM174 SLC5A2 SLC51A CLIC1 TUBB1 RAMP1 SLC44A4 CLPTM1L SLC13A4 PEX7 AP4M1 ITGB1BP1 KCNQ3 GABBR2 CLIC2 COX5B
TMEM263 SLC16A10 GPR139 PLP2 CLDN15 ATP4B MPV17 CDC50A MFN1 SLC8A2 CACNG8 MYO1C COX7C ATP10A SLC30A10 AQP4 ADRA2A SLC29A4 SENP2 CACNG2 TMC8 GJA4 SLC2A7 COX6B2 NGFR
SLC47A1 ITGAL XPOT CCN3 TMEM59 KLHL3 SLC35F5 BACE1 CD151 SLC9A1 NOX4 KPNA5 SLC38A4 MMD SNAP23 RBP2 KCNQ4 TPR HTR2A SLC39A11 NRP1 SLC7A8 SLC25A32 KCNA4 CACNA1A
LYSET SLC35G5 RBM8A IFITM2 GNRHR DNAJB14 PGR SLC1A6 INAFM1 MT-ATP8 SNCA KCND2 S100B STT3B SLC25A18 SLC4A11 UCP1 ADAM11 SMDT1 TMEM101 RHAG TMEM17 LHFPL5 PNN TMEM230
SLC41A3 NR1I2 NUP210 SLC15A4 ANO7 MYOF NUP37 STEAP1 EMB SLC12A2 ATP5PF ABCG8 FLNB UPK3B LETMD1 IL1A NOX5 SLC29A3 ABCB10 SLC9C2 ATP2C1 DUX4 CHRNB1 TM4SF1 ACIN1
BNIP3L TRPV5 ADIPOQ TMEM205 ATG12 KCNMB1 EI24 TM4SF18 SNX3 CATSPERD ITGA1 SLC35F2 DDX39B SLC24A3 SLCO2B1 BSND TBC1D5 SLC15A5 DCD ABCD4 SLC22A10 BPIFB2 SLC3A2 APH1A SLC7A5
TMEM218 SLC9A7 TREM2 SLC61A1 XPO1 SLC4A3 TRPA1 FXYD3 ATP5F1B AQP3 SLC35F4 KCNA6 SLC9C1 CACNA1I AP2A1 SLC35A4 PIRT SEC14L4 PKD2 TMED2 CLIC6 BRINP2 RUSC2 TMEM165 PTCH2
ITGB1 SOAT2 CNTFR DPP4 LINGO1 IL13RA1 SLC38A10 TMX2 RNPS1 GLRA3 TRPM8 NPTN NETO2 ABCA1 CLRN3 ABCG1 MPC1L MIA2 EMC2 SLC40A1 STX5 SLC26A2 SLC22A17 NIPA1 LRRC8E
UBE2D2 SLC6A15 UBQLN4 ATG101 FYCO1 ATP5F1A TSPAN3 CD14 PKD2L1 SLC22A13 INSIG2 GPR137B GCGR AQP8 TRPM6 STING1 GML CUBN NHERF2 TMEM126A SLC4A1 ABCC3 ABCA2 MAGT1 GABRR1
CACNG4 ACTN2 AVPR1B TMEM38B NETO1 TMEM160 SLC16A12 ATL1 MS4A2 ATP4A ZDHHC20 GPRC5C CLCNKB RTBDN UNC80 NUP133 SLC35E2B ATP7A SLC30A1 TMEM68 GGA3 RPN1 AAGAB RPN2 HBB
YIPF1 KCNJ13 CRB1 SLC22A31 CLEC4M SLC25A12 SLC36A2 TM9SF1 ACBD3 KCNV2 CALHM4 SNCB PKD1L3 SLC68A1 ABCA4 TMEM181 SNAPIN CASQ1 CATSPER2 LRRK2 SRP19 GRIA3 TNFSF10 P2RY2 RYR1
IL10RB SLCO5A1 CIB2 CD48 EHD1 SLC30A3 SLC25A46 CLIC5 PON1 SLC26A11 GRINA PANX1 VDR TMEM147 SLC8B1 EPB41 GRIA1 SLC44A5 CABP1 HTN3 RACK1 SIAH2 NIPAL3 COX20 IFITM3
MAGI2 ABCB1 AHCTF1 IPO7 CA9 SLC20A2 TMEM176A SSTR1 TMED1 ADORA1 SLC25A28 SPAST ABCC9 GNA11 SLC25A5 SLC33A1 UFD1 MICU1 TLR3 IPO8 TJP1 TMEM179 PTPN2 GLIPR1 AP2S1
SLC39A10 SLC5A12 MTCH1 TMEM8B SCNN1D MFSD6 RCVRN ANO3 SLC19A1 TBC1D4 SLC7A13 SNX31 STATH DRAM1 SLC35D1 SLC25A3 TEPSIN OPTN SLC25A35 AQP1 LRP4 LYVE1 MYADM CLIC3 RTN1
SCN1A SLC32A1 KCNJ9 ITM2C SLC16A13 NLGN1 ADORA2A SDC4 AQP5 SLC17A6 PRRT2 C1QL2 TMEM184A WNK4 SLC22A15 SFXN2 SLC7A1 LRRTM4 BCL2L1 SARAF SLC2A5 SLC19A2 TMBIM6 SLC44A1 SERINC5
SLC26A3 DDX19B KISS1R MMD2 SLC2A3 TPCN1 PEX13 SLC34A2 SLC22A11 ATP6V1B2 PXMP2 HLA-A RHO CLCC1 GJC3 ZDHHC13 SLC17A2 CRIM1 GJA3 TMEM35A CALHM2 DRAM2 CDC50B NALCN NOMO2
SLC24A2 COX5A S100A10 MCHR1 TYRP1 PSEN1 NUP160 CORIN ABCB5 DERL1 SLC16A5 SLC9A4 SLC22A12 MARCHF3 CHRNE LMAN2 DCSTAMP PODXL FFAR1 LRRC8A GKN1 ABCB6 DEFA1 FABP5 KCNIP3
KCNJ5 SLC12A8 DERL3 SLC47A2 BEST3 ABCC11 DEFB103B IPO13 ATL3 SLC30A9 CLDND1 SLC9B2 ABCC10 ST14 PRKAA2 GOLGA5 CACNG1 IL1R1 SORCS3 PEX10 ATP1A3 RHCG SUN1 SLC34A3 TFRC
PDPN SLC27A1 SLC38A3 SLC2A9 LRRC26 LTBP1 ASTN1 SLC27A3 STT3A ITGBL1 GJA1 SLC1A5 GJA8 TRAM1L1 NPC1 TAS1R2 CETP SLC39A14 TSNARE1 GOLGA7 CD3E SRP68 PREB DYSF MMP14
NEMP1 ATP5ME CALCRL CACNG7 HEPH HCN4 SLC7A11 OPRM1 SLC35E1 NPHS2 SLC35G3 SEC31A PRND SLC30A8 INSIG1 KCNA5 PTPRC TRAM1 TMEM63B ADGRL4 SLC17A9 SLC31A1 TOMM40 OMA1 SEH1L
KCNIP1 TMEM120A WASHC2C NEK9 CNGB1 RAN CNR1 SLC2A2 SLC35F6 CLTRN TRPM3 ATP1B1 BEST2 SLCO3A1 SLC12A5 ATP8A1 FGF2 LRRC8B SLC25A6 RABGEF1 SLC44A2 LMTK1 TYROBP MCOLN1 SLC22A5
CLRN1 KCND3 LBP FXN AP1M1 TMEM150C ENTREP2 NCOA7 NIPAL2 GABRA5 ICAM1 RABAC1 ATP6V1C2 SLC46A2 CD74 MAGOH FFAR4 CLTCL1 CAMK2G CUTC IZUMO1R SLC26A8 CAMP RAB7A VMP1
OR2AG1 NEDD4 GABRB2 SLC25A43 ABCG2 SYP GRAMD1A ARRDC3 RHBDD1 TENM1 VTI1B KLB STIM1 CNGA1 MEP1B IZUMO3 PSAP FLRT3 RHD SLC24A5 SUN2 APCS SRC TMEM9 GRAMD1B
BEST4 EIF5A2 APLNR TNKS SSR2 TMEM25 SLC35E3 IL2RB SIDT1 KCNJ11 CLDN17 MET GSG1L HTR3B IFT46 SLC35D4 RER1 SLC66A1 MT-ATP6 SDCBP CLDN4 SHISA8 ATP6V1C1 CNIH2 ABCF3
SLC25A25 TAP2 TMEM74 SLC13A1 EMC8 SAMM50 CYGB ATG4D ABCF1 PRAF2 SLC16A7 EXOC6 ANKRD50 GRIK5 STRA6 SLC14A2 GABARAP S100A16 ABCG5 SSR1 CDC20 IZUMO4 BST2 CNNM2 GPR143
TMEM50A STX19 TRPM2 EXOC3 DYNC2I1 SURF4 HAS2 SLC35B1 AHSA1 PHAX OSCP1 MS4A14 MACF1
